Rps3
Mus musculus, miEAA, miRTarBase mature

microRNAs (13):
mmu-miR-466c-3p, mmu-miR-5135, mmu-miR-3089-5p, mmu-miR-1195, mmu-miR-1199-5p, mmu-miR-466m-3p, mmu-miR-466o-3p, mmu-miR-759, mmu-miR-876-5p, mmu-miR-466b-3p, mmu-miR-1b-5p, mmu-miR-3082-5p, mmu-miR-466p-3p
